Organism: Homo sapiens
Source: Enrichr library DSigDB
Set type: genes related to a drug: targets, kinase assay hits, perturbation signatures and literature links
Resource: http://tanlab.ucdenver.edu/DSigDB/DSigDBv1.0/

Genes (30):
AHR, GLS, GFER, SENP6, SMN2, MAPT, TDP1, IDE, FEN1, CYP1A2, BAZ2B, HIF1A, VDR, MPHOSPH8, PSMD14, SMN1, POLH, GMNN, CYP1A1, HSP90AA1, POLI, CBX1, ALPI, CYP3A4, KDM4E,
PKM, ALOX15, EHMT2, SENP8, SMARCA2

Gene list: Tyrphostin B48 CTD 00003485
